# autosomal dominant nonsyndromic deafness 85

Organism: Danio rerio
Source: Alliance of Genome Resources disease annotations
Evidence codes: IEA electronic annotation

An autosomal dominant nonsyndromic deafness that has material basis in heterozygous mutation in the USP48 gene on chromosome 1p36.

Associated genes (1):
- usp48 (ubiquitin specific peptidase 48): implicated via orthology, IEA based on USP48 (Hsa)

Identifier: DOID:0070605
Synonyms: Deafness, autosomal dominant 85; DFNA85; HEARING LOSS, AUTOSOMAL DOMINANT 85
Parent terms: is a autosomal dominant nonsyndromic deafness
